Organism: Macaca mulatta
Source: Gene Ontology annotations
Aspect: molecular function
Evidence codes: IEA electronic annotation

Genes annotated directly (2):
- CALB1 (calbindin 1): enables, IEA
- CALB2 (calbindin 2): enables, IEA

GO term: calcium ion binding involved in regulation of presynaptic cytosolic calcium ion concentration
The directed change of presynaptic cytosolic free calcium ion concentration in the cytosol via the reversible binding of calcium ions to calcium-binding proteins in the cytosol thereby modulating the spatial and temporal dynamics of changes in presynaptic cytosolic calcium concentrations.
Identifier: GO:0099534
Synonyms: calcium ion binding involved in regulation of presynaptic cytosolic calcium levels; presynaptic calcium ion buffering; regulation of presynaptic cytosolic calcium ion concentration by calcium ion buffering
Parent terms: is a calcium ion binding
